microRNA set: LRAT
Species: Homo sapiens
Database: miEAA, miRTarBase mature

microRNAs (46):
hsa-miR-676-5p hsa-miR-6777-3p hsa-miR-1264 hsa-miR-1304-3p hsa-miR-607 hsa-miR-551b-5p hsa-miR-3652 hsa-miR-5698 hsa-miR-3135b hsa-miR-6890-3p hsa-miR-8055 hsa-miR-143-5p hsa-miR-4309 hsa-miR-3671 hsa-miR-504-3p hsa-miR-628-3p hsa-miR-2276-3p hsa-miR-6088 hsa-miR-4430 hsa-miR-3198 hsa-miR-4294 hsa-miR-143-3p hsa-miR-5571-3p hsa-miR-4436b-5p hsa-miR-335-5p
hsa-miR-8082 hsa-miR-122-5p hsa-miR-4708-5p hsa-miR-1289 hsa-miR-3184-3p hsa-miR-6501-5p hsa-miR-4534 hsa-miR-3692-3p hsa-miR-384 hsa-miR-7975 hsa-miR-6499-3p hsa-miR-6514-5p hsa-miR-5693 hsa-miR-6722-5p hsa-miR-4770 hsa-miR-6509-3p hsa-miR-129-5p hsa-miR-744-3p hsa-miR-3680-5p hsa-miR-4423-5p hsa-miR-1285-5p
